Gene list: Dermatofibroma
Species: Homo sapiens
Database: Enrichr library Rare Diseases AutoRIF Gene Lists
Set type: genes associated with a disease
Resource: https://amp.pharm.mssm.edu/geneshot/

Genes (150):
NODAL, CCL2, HMGA2, TP53, PTGS2, LPL, C3, BCL2, IDE, MYC, GFAP, MAL, BAD, CRP, TGFB2, ERBB2, FRY, MYOD1, NKX2-1, EDA, CDKN1B, LAMTOR1, CDKN2A, MBP, SACS,
GADD45A, CCN2, CD99, NAPA, CD4, POMC, KIT, TNFSF11, CDK4, SERPINH1, STS, BOLL, NES, MITF, TGFB3, HLA-A, CD1B, TGFB1, GLA, ATF1, AFP, TNF, S100A6, STAR, NMS,
ALK, CD34, NAB2, CAST, BLM, MTOR, EFS, MKI67, CD74, PTEN, ACTA2, EWSR1, MCC, CD14, ICAM1, C2, MOK, CD79A, LEPR, ACVRL1, CTNNB1, CFP, FAP, PDGFRB, KL,
NME1, CD1A, PCNA, PRKCD, CDKN1A, COL1A1, PDPN, GAL, LAT, CLMP, STAT3, WT1, FOS, NUCLEOLIN, TNFRSF11A, SQSTM1, MSC, BAX, CREB1, GAN, PTS, FH, PAM, NF1, PALM,
BMP2, EGF, FAS, MDM2, STAT6, TFE3, CASP3, FUS, PTER, CPM, ERG, PRKCB, MOS, CD163, BRAF, POLE, RB1, CFH, FGF2, PGM1, PREP, MSH2, ABO, CD86, SRI,
ADM, KRT5, MLANA, PDGFB, ANG, RHO, CD80, ITCH, ARC, MIB1, CD44, CSF3R, MUM1, EGFR, CKAP4, PGP, NGF, CD68, BCR, HPCA, HGF, CEACAM5, ACR, RAN, DDIT3
